microRNA set: sphinganine kinase activity (GO:0008481)
Species: Homo sapiens
Database: miEAA, GO Annotations indirect mature

microRNAs (6):
hsa-miR-149-5p hsa-miR-124-3p hsa-miR-659-3p hsa-miR-506-3p hsa-miR-125b-5p hsa-miR-484
